Organism: Homo sapiens
Source: Harmonizome dataset GO Biological Process Annotations 2015
Set type: biological process

Genes (21):
MYO6 BMP4 USH2A NTRK2 BDNF USH1C NTRK1 JAG1 GSDME NTRK3 HES5 FGF20 MCOLN3 FGFR3 GFI1 CUX1 POU4F3 USH1G NTF3 GRXCR1 NTF4

Gene list: mechanoreceptor differentiation
The process in which a relatively unspecialized cell acquires specialized features of a mechanoreceptor, a cell specialized to transduce mechanical stimuli and relay that information centrally in the nervous system. (Gene Ontology, GO_0042490)
Link: http://amigo.geneontology.org/amigo/term/GO:0042490
